Leber congenital amaurosis 5
Homo sapiens, Alliance of Genome Resources disease annotations

A Leber congenital amaurosis that is characterized by severe visual dysfunction, nystagmus, the oculodigital sign, and a normal fundus with onset in infancy and has material basis in mutation in the LCA5 gene on chromosome 6q14.1.

Identifier: DOID:0110215
Synonyms: LCA5; LCA5-related condition; LCA5-related disorders; LCA5-related retinopathy; Leber congenital amaurosis, type 5
Parent terms: is a autosomal recessive disease; is a Leber congenital amaurosis
Evidence codes: IAGP association of genotype and phenotype; IEA electronic annotation

Associated genes (1):
- LCA5 (lebercilin LCA5): implicated via orthology, IEA based on Lca5 (Mmu) | implicated, IAGP
